Drugs and their targets in the Therapeutic Target Database (DSigDB)
Organism: Homo sapiens
Each line gives the genes, then the name.

inhibitor of IDO1 -> 4-(ethylamino)naphthalen-1-ol
inhibitor of IDO1 -> NSC 60041
inhibitor of IDO1 -> SureCN1502109
inhibitor of IDO1 -> 2-Chlorobenzenemethanethiol
inhibitor of IDO1 -> CHEMBL578212
inhibitor of IDO1 -> CHEMBL572064
inhibitor of IDO1 -> Xyloidone
inhibitor of IDO1 -> 2-hydroxygarveatin E
inhibitor of IDO1 -> 4-Chlorobenzyl mercaptan
inhibitor of IDO1 -> 2-hydroxygarvin A
inhibitor of IDO1 -> garveatin E
inhibitor of IDO1 -> CHEMBL1224314
inhibitor of IDO1 -> annulin A
inhibitor of IDO1 -> CHEMBL1224315
inhibitor of IDO1 -> AGN-PC-04UXES
inhibitor of IDO1 -> 1-Methyl-DL-tryptophan
inhibitor of IDO1 -> 3,4-Dichlorobenzyl mercaptan
inhibitor of IDO1 -> CHEMBL576113
inhibitor of IDO1 -> 5-aminoquinolin-8-ol
inhibitor of IDO1 -> Seco-exiguamine
inhibitor of IDO1 -> 4-methoxynaphthalen-1-amine
inhibitor of IDO1 -> Exiguamine A
inhibitor of IDO1 -> CHEMBL1221472
inhibitor of IDO1 -> (4-Methylphenyl)methanethiol
inhibitor of IDO1 -> CHEMBL570797
inhibitor of IDO1 -> garveatin A
inhibitor of IDO1 -> Exiguamine B
inhibitor of IDO1 -> 4-Fluorobenzyl mercaptan
inhibitor of IDO1 -> 2-Mercapto-4-phenylthiazole
inhibitor of IDO1 -> BENZYL MERCAPTAN
inhibitor of IDO1 -> 2,4-Dichlorobenzyl mercaptan
inhibitor of IDO1 -> CHEMBL571661
inhibitor of IDO1 -> annulin B
inhibitor of IDO1 -> 1,4-Dihydroxynaphthalene
inhibitor of IDO1 -> CHEMBL1224483
inhibitor of IDO1 -> 4-(2H-triazol-4-yl)pyridine
inhibitor of IDO1 -> CHEMBL571240
inhibitor of IDO1 -> 4-Amino-1-naphthol
inhibitor of IDO1 -> S-Benzyl-brassinin
inhibitor of IDO1 -> CHEMBL571980
